very long-chain fatty acid catabolic process (GO:0042760)
Homo sapiens, miEAA, GO Annotations indirect mature

microRNAs (95):
hsa-let-7b-5p hsa-miR-1-3p hsa-miR-103a-2-5p hsa-miR-1208 hsa-miR-1257 hsa-miR-130a-3p hsa-miR-130b-3p hsa-miR-155-5p hsa-miR-15b-3p hsa-miR-16-5p hsa-miR-1827 hsa-miR-1910-3p hsa-miR-193b-5p hsa-miR-204-5p hsa-miR-21-5p hsa-miR-211-5p hsa-miR-23a-3p hsa-miR-2467-3p hsa-miR-26b-5p hsa-miR-301a-3p hsa-miR-301b-3p hsa-miR-3074-5p hsa-miR-3117-3p hsa-miR-3121-5p hsa-miR-3169
hsa-miR-3170 hsa-miR-3183 hsa-miR-3184-3p hsa-miR-3191-5p hsa-miR-326 hsa-miR-330-5p hsa-miR-3612 hsa-miR-3666 hsa-miR-3680-5p hsa-miR-377-5p hsa-miR-3977 hsa-miR-411-5p hsa-miR-4252 hsa-miR-4257 hsa-miR-4263 hsa-miR-4267 hsa-miR-4276 hsa-miR-4287 hsa-miR-4295 hsa-miR-4469 hsa-miR-454-3p hsa-miR-4671-3p hsa-miR-4685-3p hsa-miR-4699-3p hsa-miR-4722-3p
hsa-miR-4723-3p hsa-miR-4724-5p hsa-miR-4731-5p hsa-miR-4740-3p hsa-miR-4746-3p hsa-miR-4759 hsa-miR-4798-3p hsa-miR-484 hsa-miR-5003-3p hsa-miR-5094 hsa-miR-5187-3p hsa-miR-518c-5p hsa-miR-5190 hsa-miR-552-3p hsa-miR-5586-5p hsa-miR-5694 hsa-miR-576-5p hsa-miR-605-5p hsa-miR-615-3p hsa-miR-627-3p hsa-miR-650 hsa-miR-6511a-3p hsa-miR-6511a-5p hsa-miR-6511b-3p hsa-miR-6715a-3p
hsa-miR-6715b-3p hsa-miR-6727-3p hsa-miR-6729-3p hsa-miR-6747-3p hsa-miR-6764-3p hsa-miR-6769b-3p hsa-miR-6807-5p hsa-miR-6817-3p hsa-miR-6824-3p hsa-miR-6832-3p hsa-miR-6855-5p hsa-miR-6867-3p hsa-miR-6885-3p hsa-miR-6892-3p hsa-miR-7113-3p hsa-miR-7151-3p hsa-miR-7155-5p hsa-miR-764 hsa-miR-8083 hsa-miR-96-5p
